Curated Gene Ontology annotations of one organism
Evidence codes: ISS sequence or structural similarity

mitochondrial inner membrane (cellular component, GO:0005743)
- MT-CYB (Cytochrome b): located in, ISS

Organism: Micronycteris hirsuta
